Organism: Homo sapiens
Source: Enrichr library Rare Diseases GeneRIF Gene Lists
Set type: genes associated with a disease
Resource: https://www.ncbi.nlm.nih.gov/gene/about-generif

Genes (25):
- ABHD12 (abhydrolase domain containing 12, lysophospholipase)
- AGK (acylglycerol kinase)
- CLPB (ClpB family mitochondrial disaggregase)
- COL4A6 (collagen type IV alpha 6 chain)
- CRYBB1 (crystallin beta B1)
- CRYBB3 (crystallin beta B3)
- CRYGD (crystallin gamma D)
- CTDP1 (CTD phosphatase 1)
- FOXE3 (forkhead box E3)
- GALK1 (galactokinase 1)
- GBA2 (glucosylceramidase beta 2)
- GCNT2 (glucosaminyl (N-acetyl) transferase 2 (I blood group))
- GFER (growth factor, augmenter of liver regeneration)
- GJA8 (gap junction protein alpha 8)
- HSF4 (heat shock transcription factor 4)
- HYCC1 (hyccin PI4KA lipid kinase complex subunit 1)
- ITGB6 (integrin subunit beta 6)
- LIM2 (lens intrinsic membrane protein 2)
- PAX6 (paired box 6)
- PITX3 (paired like homeodomain 3)
- RAB18 (RAB18, member RAS oncogene family)
- RAB3GAP1 (RAB3 GTPase activating protein catalytic subunit 1)
- RGS6 (regulator of G protein signaling 6)
- SIPA1L3 (signal induced proliferation associated 1 like 3)
- TBC1D20 (TBC1 domain family member 20)

Gene set: Cataract autosomal recessive congenital 2
